TP63 (Homo sapiens): relations recorded in MSigDB transcription factor motif sets

TP63 has its expression controlled by ATP12A; CBFA2T2; CBFA2T3; CEBPA; CEBPB; CUX1; FOXJ1; FOXO4; GATA3; HMGA1; HSF1; JUN; LEF1; LHX3; MEF2A; MYB; NF1; PAX2; PCBP1; POU1F1; POU3F2; PRRX2; REL; RELA; RUNX1.
TP63 has its expression controlled by RUNX2; TAL1; TCF3; VSX1; ZBTB18; ZEB1.